Organism: Homo sapiens
Source: GeneSigDB
Tissue: Prostate
Study organism: Human
Platform: Custom cDNA Array
Source paper: PMID 18398820, table21

Genes (48):
- ACSL4 (acyl-CoA synthetase long chain family member 4)
- ACTG1 (actin gamma 1)
- AL109749.1
- AREG (amphiregulin)
- ATP1B3 (ATPase Na+/K+ transporting subunit beta 3)
- CAV1 (caveolin 1)
- CCN1 (cellular communication network factor 1)
- CHSY1 (chondroitin sulfate synthase 1)
- COL4A6 (collagen type IV alpha 6 chain)
- CPPED1 (calcineurin like phosphoesterase domain containing 1)
- DLL1 (delta like canonical Notch ligand 1)
- ENO1 (enolase 1)
- GBP1 (guanylate binding protein 1)
- HNRNPAB (heterogeneous nuclear ribonucleoprotein A/B)
- IDI1 (isopentenyl-diphosphate delta isomerase 1)
- IL6 (interleukin 6)
- ITGA2 (integrin subunit alpha 2)
- ITGA6 (integrin subunit alpha 6)
- KRABD4 (KRAB domain containing 4)
- KRR1 (KRR1 small subunit processome component)
- LAYN (layilin)
- LDHA (lactate dehydrogenase A)
- LMAN1 (lectin, mannose binding 1)
- LRRFIP1 (LRR binding FLII interacting protein 1)
- MAST4 (microtubule associated serine/threonine kinase family member 4)
- MTHFD2 (methylenetetrahydrofolate dehydrogenase (NADP+ dependent) 2, methenyltetrahydrofolate cyclohydrolase)
- NAP1L1 (nucleosome assembly protein 1 like 1)
- NAV3 (neuron navigator 3)
- NR4A3 (nuclear receptor subfamily 4 group A member 3)
- OTUB2 (OTU deubiquitinase, ubiquitin aldehyde binding 2)
- OTUD4 (OTU deubiquitinase 4)
- PAWR (pro-apoptotic WT1 regulator)
- PHLDB2 (pleckstrin homology like domain family B member 2)
- PTN (pleiotrophin)
- RGS5 (regulator of G protein signaling 5)
- SERPINE1 (serpin family E member 1)
- SLC14A1 (solute carrier family 14 member 1 (Kidd blood group))
- SLC38A2 (solute carrier family 38 member 2)
- SQLE (squalene epoxidase)
- TFRC (transferrin receptor)
- TNFAIP3 (TNF alpha induced protein 3)
- TNK2 (tyrosine kinase non receptor 2)
- TRIB1 (tribbles pseudokinase 1)
- TRIO (trio Rho guanine nucleotide exchange factor)
- UBR5 (ubiquitin protein ligase E3 component n-recognin 5)
- VCAN (versican)
- VEZT (vezatin, adherens junctions transmembrane protein)
- WDCP (WD repeat and coiled coil containing)

Signature: Prostate_Shepherd08_50genes_2
TABLE II. Top 50GenesUp-Regulatedin CD133- Cells (Relative to CD133? Cells)
